Factor: Neurod2 (neurogenic differentiation 2)
Organism: Mus musculus
Source: ChIP-Atlas target genes
Method: ChIP-seq peaks within 1 kb of the transcription start site, averaged over public experiments; at most 1,000 genes are listed

Genes ranked by mean peak score (1000):
Rimbp3, Hlcs, Cabp1, Nsg2, Cbfa2t3, Gspt1, Zbtb12, Btbd17, Hes6, Rbfox3, Mpp7, Shisa2, Krtap10-31, Zbtb18, Krtap10-28, Cdc20b, Krtap10-33, Fam110a, Smim13, Krtap10-22, Tbc1d8, Krtap10-21, Sema3g, Cntn2, Cbx5,
Kirrel2, Top6bl, Krtap10-23, Krtap10-24, Gmip, Tmem119, Ddit4, Pxdn, Krtap10-34, Krtap10-30, Fyn, Tmem120b, Krtap16-1, Gar1, Tgfbrap1, AI597479, Krtap10-4, Rab18, Crtc3, Mon2, Krtap10-20, Tfap4, Ypel3, Krtap10-27, Smtn,
Esco1, Itgbl1, Ube2d3, Tsku, Clvs1, Mafa, Krtap10-29, Tmed3, Arhgef7, Ttc7, Nptxr, Tmem203, Ndor1, Rnf112, Fam98a, Lrtm2, Foxp2, Pierce2, Ccpg1, Arhgap44, Stam, Susd2, Birc5, Mbd6, Mrgpre,
Mfap4, Ppib, Krtap4-7, Rabl2, Fem1c, Adamts4, Actrt3, Krtap10-10, Nap1l1, Amd2, Amd1, Bicd1, Gnb5, Tmem131l, Slc35h1, Cdcp2, Zfp654, Cggbp1, Catip, Runx1t1, Chd7, Fgd4, Stip1, Foxn2, Poglut3,
Plpp7, Kdm4c, Sgpp2, Rpusd4, Sir2l1, Optc, Mzb1, Nwd1, Frmpd1, Tex26, Kmt2a, 1700113H08Rik, Ephb2, Apbb1, Krtap9-22, Prex1, Slc2a5, Zhx3, Invs, Erp44, Ttll7, Exosc9, Dll3, Nrcam, Cdc42ep3,
Ncbp2, Ncbp2as2, Inka2, Tbl2, Fkbp3, Cd9, Calm2, Tdp2, Acot13, Slc25a32, Dcaf13, Rbm24, Slc18a3, Chat, Pkd1, Krtap9-1, Krtap9-21, Map1lc3b, Sult2b1, Slc35g1, Ephb3, St6galnac5, Magi1, Castor2, Cldn3,
Trmt112, Prdx5, R3hdml, Eif4e3, Mical3, Gpr151, Diaph3, Sorbs2, Timp2, Tef, Map3k1, Zbtb47, Nob1, Urod, Hectd3, Adnp, Bbs2, Dnajc1, Galnt15, Tmem165, Fer, Fasn, Pcm1, Gsc, Tiam2,
Specc1l, Qtrt1, Clptm1l, Tsc22d4, Ccdc9b, Lgi4, Rdh13, Ptprj, Rbm39, Ccdc134, Med13, Phf20, E2f1, Ppp4r2, Gdpd1, Srrm4, Neurod1, Taf11, Anks1, Krtap9-20, Ppat, Paics, Pdia3, Catsper2, Glrx,
Atad1, Col8a1, Gck, Gls, Pomt2, Gstz1, Lix1l, Riok3, Tbata, Slc37a2, P3h4, Wdr47, Nfatc2, Ddr1, Cplx2, Trim27, Get4, Naca, Slc9a9, Vangl2, Sh3glb1, Fabp5, Mlycd, Ptk7, Arhgef10l,
Acvr1c, Nckap1, Ralgps1, Ppp2r2b, Tcf12, Eya2, Mmd2, Usp2, Thap1, Rnf187, Kptn, Mars2, Adgrl3, Oasl1, Rorc, Nudt19, Jakmip2, Cmtr2, Apba1, Zfp983, Asmt, Micu2, Ak1, Shprh, Rcor2,
Txndc9, Eif5b, Deaf1, Nav2, Carmil1, Dlg4, Tpcn1, Drc10, Nnt, Cmpk1, Emid1, Tsen2, Acsf3, Xndc1, Rnf121, Plpp6, Spata6l, Serpini1, Pdcd10, Tubb4a, Rsad1, Lrp8, Cep70, Slc12a6, Brsk2,
Dclre1c, Pcbp4, Zfp655, Rnf222, Wfs1, Gm4791, Samd4b, Gmfg, Tmem80, Usf1, Zbtb2, Pla2g15, Stag1, Bmp8a, Cpm, Phf1, Triap1, Gatc, Crtac1, Pcolce, Clcn4, Lamp5, LTO1, Yrdc, 1110065P20Rik,
Krtap4-25, Cox5a, Mob4, Tmub1, Cacna2d4, Arhgap24, Pwwp2a, Ssh2, Gadd45g, Trak1, Nhlrc2, Dclre1a, Synrg, Myh9, Synm, Snx30, Hyls1, Camk2a, Atp2b2, Slc2a6, Gga2, Slc29a1, Abhd8, Vat1, Baz1b,
Slf2, Trappc11, Rwdd4a, Abhd16a, Zfp934, Nckap5l, Frmd4a, Krtap4-16, Agtrap, Kif13b, Ndufb5, Mrpl47, Pank3, Minpp1, Alcam, Ankrd55, Tmem87b, Rpe, Smug1, Snca, Dapk1, Schip1, Gramd1b, Gpr88, Patl1,
Atg4c, Bco1, Slc39a8, Stra6, Ntaq1, Chd9, Zfp3, Ift22, Pradc1, Gpr107, Cct7, Psmd3, Cdpf1, Kcnn2, Zfp513, Dstyk, Vps26c, Arhgap39, Poll, Dpcd, Trit1, Snn, Pcx, Tonsl, Limk2,
B3galt4, Nfe2l3, Fry, Klf10, Zfp846, Sec61b, Alg2, Krtap4-2, Nfam1, Glrx3, Susd6, Krtap10-35, Pnma8b, Disp1, Ncoa1, Inpp5a, Osbpl8, Mecp2, Ahdc1, Kctd3, Ark2c, Brpf1, Cdh11, Gse1, Copz1,
Comtd1, Serping1, Xxylt1, Rpl32, Med10, Tmem169, Pecr, Vps16, Pced1a, Rbm14, Gm21992, Tamm41, Zc3h12c, Tmem185a, Vapb, Fam110b, Etfrf1, Dnai7, Pgs1, Dmxl1, Pex10, Gpam, Lzts1, Vps33a, Bhlhe22,
Gm10509, Fam171b, Il11ra1, Osbpl5, Osbpl3, Ripply1, Rtkn, Psat1, Fbxl15, Rab3d, Aanat, Slc10a6, Zfp319, Usb1, Ctnna2, F2r, Fam111a, Pgpep1l, Necap1, Ado, Rufy1, Chgb, Hsp90ab1, Lrba, Pdia6,
2810021J22Rik, Ssc5d, Hdlbp, Ccdc149, Qtman, Numbl, Pomgnt2, Spg11, Apbb2, Golga7, B9d1, Nsa2, Gfm2, Thap4, Ubtf, Zfp938, Tango2, Slc2a13, Josd1, Pnkd, Gucy2g, St8sia1, Ntsr2, Zc3h3, AW549877,
Dnajc7, Srsf2, Mfsd11, Rxrg, Podxl2, Ank2, Vgll3, Skil, Creld2, Alg12, Gm4925, Arl1, Borcs6, Sspn, Sertad2, Krtap9-5, Fbxw11, Stxbp5, Slc39a11, Sstr3, Pm20d2, Zfp607b, Susd4, Rtn3, Myh3,
Nalf1, Tmtc4, Tfeb, Arhgef9, Sbk1, Ubl3, Nsun6, Caap1, Frmd6, Pgm2l1, Vezf1, Kiz, Adamts8, Zfp647, Cdc73, Zfp963, Dusp10, 1700056E22Rik, Mymx, Chid1, Septin2, Scd2, Spsb4, Mxd3, Mtch2,
Borcs5, Tent5b, Insig1, Ipo9, Kxd1, Ypel5, Itm2b, Akap5, Pigz, Sptbn2, Fam217a, Arhgef37, Cadps, Atp2b1, Stxbp2, Cdk20, Matk, Xpot, Slc35a5, Atg3, Krtap2-22, Krtap5-20, Camsap2, Ulk4, N4bp2,
Dusp3, Wdtc1, Utp23, Rnpep, Celf2, Parm1, Rhpn1, C1galt1, Iqch, Aagab, Rb1cc1, B4galt5, Ankrd28, Xbp1, Cald1, Cenpm, Pgm2, Tecpr1, Glul, Mei1, Calr, Ythdc1, Rccd1, Acsl1, Neurod2,
Mrpl11, Herpud2, Fmn2, Klhl29, Nsun3, Iqgap2, F8a, Ndrg1, H3f3b, Paxx, Ano7, Jph3, Sez6l, Pafah1b1, Tomm20, Fam53b, Slc17a5, Hmgcr, Pcif1, Eif3m, Lpin1, Ahsa2, Krtap2-20, Tecpr2, Rhot1,
Cinp, Kansl2, Itfg2, Hs6st3, Ddi2, Nxn, Pgp, Got2, Nat9, Ago1, Dennd2a, Prickle2, Hmgn2, Gss, Tmem121b, Kmt2b, Rnf139, Mks1, Etv5, Mapre2, Atf7ip, Pik3r1, Krtap5-1, Gpr150, Uchl5,
Slc25a15, Sema6b, Ro60, Tet3, Krtap4-1, Tut1, Clasp2, Fam193b, Abl2, Pcmtd1, Ldaf1, Mbd3, Map3k3, Hcfc2, Cecr2, Asb8, Zfp740, Ankrd11, Fbxl16, Coq2, Eif4g2, Tmem181a, Morf4l1, Adamtsl2, Krtap2-4,
Pdxp, Tmtc1, Lrrc8b, Sort1, Sesn1, Slc7a4, Tnip2, Rbfox2, Myl12b, Krtap12-20, Nat3, Cyth1, Igfbp2, Micall1, Crybb1, Ptx3, Phc2, Dcaf5, Rcan1, Rsph3a, Wwp1, Bcl7a, Psme2b, Asb7, Abcb6,
Arb2a, Mapre1, Dok6, Mis12, Derl2, Ly6e, Htra2, 2510009E07Rik, Krtap4-9, Ube2g2, Fyco1, Tmem229b, Isca1, Spg21, Adgb, Lrrn1, Bloc1s1, Tph2, Zfp808, Sfr1, Htr3a, Palmd, Cyp2u1, H3c6, Tubb2b,
Arf4, Pink1, Cdc42se2, Speg, Adam19, Pik3c3, Inka1, Il6, Nanos1, Tmem175, Tm2d3, Gak, Zmynd10, Ascc3, Plxnc1, Tubb5, Mettl23, Asic2, Hmgb1, Cpap, Lipt2, Exoc4, Ywhab, Mrps9, Sertad3,
Atxn10, Cpsf6, Vps51, Usp21, Ubqln4, Lamtor2, Nkain1, Thsd7b, Styx, Ebf2, Cherp, Dcbld2, Septin11, Pcyox1l, Mnat1, Syne1, Gm536, Ubap2, Zfp367, Gas2, Ccnl2, Pip4p1, Map1a, Trim8, Rab7,
Krtap4-6, Nbeal1, Sf3a3, Srsf4, Plxnd1, Rpia, Rcan2, Psmg2, Cep76, Pkib, Med27, Synpo, Lrrn2, Gigyf2, Zfp948, Klf13, Mettl25, Ccdc59, Dcaf4, Pacsin2, Abcg2, Naa60, Hs3st3b1, Acot7, Psip1,
Clip2, Tmem126b, Tbrg1, Utp14b, Acsl3, Gpt2, Lrrc10b, Dgcr2, Xkr6, Prpf19, Scrn1, Phf7, Bap1, Xpo4, Btbd8, Rnf149, Mcub, Peds1, Usp35, Kctd21, Usp20, Stat3, Agpat4, Slain1, Plxna4,
Acly, Mrps5, Klf4, Pdia5, Rragd, Hars2, Hars1, Ltbp2, Igfbpl1, Sun1, Limd2, Gm2a, Fam174a, Tbce, Trak2, Ssbp2, Siah2, Rhob, Ifnl2, Tcp11, Nr4a3, Mtfr1, Crip2, Ost4, Kif1a,
Dpp9, Insig2, Rab22a, Map2k5, Rps6kc1, Pa2g4, Lrp12, Ecscr, Dennd6b, Rapgef3, Miga2, Krtap1-3, Cs, Abr, Rcan3, Tmem41a, Krtap4-8, Mfng, Elovl2, Eml6, Tle4, Odad1, Rae1, Slc24a3, Nop14,
Grk4, Osbpl9, Mctp1, 2310022A10Rik, Cacna1c, Ostm1, Map10, Ints8, Atosb, Trir, Elof1, Rasgrp3, Herc2, Entpd7, Tmod3, G3bp1, Samtor, Tpm4, Prkar1a, Tti1, Slc38a12, Rprd1b, Erlin1, Uba6, Ncapg2,
Triqk, Med18, Sdf2l1, Pdap1, Upk2, Smarca5, Rpusd2, Zmym4, Wrnip1, Lrrc73, BC024063, Lamtor3, Hsf2, Pacs2, Nufip2, Cln6, Arsj, Dpysl2, Rgs8, Rasd1, Ibtk, BC052040, Otud4, Stmn4, Pnpla8,
Mturn, Litaf, Ldb1, Vkorc1, Pou5f1, Chrd, Glrx2, Rad51ap1, Ferry3, Akr1b8, Tpi1, a, Srr, Smg6, Dock6, E2f7, Ttc13, Mvd, Ccno, Arv1, Or13a19, Ppp1r3e, Nr4a2, Ppp3ca, Ankzf1,
Glg1, Dap, Saraf, Nktr, Rdh16, Yme1l1, Mastl, Ksr1, Slit1, Smox, Large1, Zfp446, Capza2, Washc4, Fundc2, Azin1, Fam171a1, Trappc2b, Homer2, Tmc3, Slc44a1, Frrs1l, Ptpn23, Bean1, Ankrd6,
Mc3r, Dpp6, Rap2b, Mapk4, Gpbp1, Cacnb3, Fbrsl1, Cpne9, Tfg, Ppp2r5b, H1f0, Dnajb12, Chchd1, Penk, Nrbp1, Fam135b, Neurod6, Agps, Pnpla7, Plcxd2, Cxxc1, Arl4a, Mrpl34, Tspan3, Spast,
Galk2, Zmym6, Ptbp1, Zfp433, Serpinb6a, Nisch, Lpar5, Gm32687, Cyp51, Trim62, Rpl27, Angptl2, Cirbp, Hacl2, Hif1a, Atp6v1h, Islr2, Ksr2, Bcl2l11, Trim2, Sfi1, Lrrn3, Atp10d, Slc19a1, Spryd4
